Structure: anterior amygdaloid area
Species: Mus musculus
Database: Alliance of Genome Resources curated wild-type expression
Identifier: EMAPA:35127
Parent terms: part of amygdala
Aspect: anatomical structure

Genes expressed here (4):
- Elfn1 (leucine rich repeat and fibronectin type III, extracellular 1): (TS28, immunohistochemistry) PMID:25047565
- Epha5 (Eph receptor A5): (TS27, knock-in reporter) PMID:19326470; (TS28, knock-in reporter) PMID:19326470
- Npy2r (neuropeptide Y receptor Y2): (TS28, RNA in situ) PMID:9722158
- Usp8 (ubiquitin specific peptidase 8): (TS28, immunohistochemistry) PMID:20633544
